GO term: innate immune response in mucosa
Species: Canis lupus familiaris
Database: Gene Ontology annotations
Description: Any process of the innate immune response that takes place in the mucosal tissues.
Identifier: GO:0002227
Parent terms: is a mucosal immune response; is a innate immune response
Aspect: biological process
Evidence codes: IBA biological aspect of ancestor; IEA electronic annotation; ISS sequence or structural similarity

Genes annotated directly (3):
- LOC119877882 (histone H2B type 1-C/E/F/G/I): involved in, IBA; IEA
- CLDN2 (claudin 2): involved in, IEA; ISS
- BPIFB1 (BPI fold containing family B member 1): involved in, IBA; IEA

Genes annotated directly: involved in, IEA (4):
PLA2G1B, LTF, DEFB1, APOA4

Genes annotated directly: involved in, IBA (9):
- A0A8I3PWM3
- H2BC26 (H2B clustered histone 26)
- H2BC15 (H2B clustered histone 15)
- A0A8I3NV88
- A0A8I3NWA6
- A0A8I3PS44
- A0A8I3NGE8
- H2BC21 (H2B clustered histone 21)
- H2BC3 (H2B clustered histone 3)
